# histone chaperone activity

Organism: Aspergillus nidulans FGSC A4
Source: Gene Ontology annotations
Aspect: molecular function
Evidence codes: IBA biological aspect of ancestor; IEA electronic annotation

Binding to and carrying a histone or a histone complex to unload or deposit it as a nucleosome. The histone can be newly synthesized or result from nucleosome disassembly (either spontaneously, or by a histone chaperone).

Genes annotated directly (2):
- ANIA_07475 (putative signal transducer): enables, IBA
- ANIA_07440 (SHNi-TPR domain-containing protein): enables, IEA

Further genes annotated to more specific terms (6):
ANIA_03834 nap1 swr1 ANIA_08236 ANIA_10191 spt16

Identifier: GO:0140713
Synonyms: histone carrier activity
Parent terms: is a protein carrier activity
Child terms with annotated genes: H3-H4 histone complex chaperone activity (2); H2A-H2B histone complex chaperone activity (2); ATP-dependent histone chaperone activity (3)
